microRNA set: VANGL1
Species: Homo sapiens
Database: miEAA, NPInter mature

microRNAs (24):
hsa-miR-106a-3p, hsa-miR-106b-3p, hsa-miR-1200, hsa-miR-142-3p, hsa-miR-145-3p, hsa-miR-17-3p, hsa-miR-20a-3p, hsa-miR-20b-3p, hsa-miR-299-3p, hsa-miR-29a-3p, hsa-miR-29b-2-5p, hsa-miR-29c-3p, hsa-miR-324-3p, hsa-miR-384, hsa-miR-4324, hsa-miR-5195-3p, hsa-miR-519d-3p, hsa-miR-526b-3p, hsa-miR-5590-3p, hsa-miR-605-5p, hsa-miR-615-3p, hsa-miR-6835-3p, hsa-miR-9-3p, hsa-miR-93-3p
